# phosphorelay response regulator activity

Organism: Aspergillus nidulans FGSC A4
Source: Gene Ontology annotations
Aspect: molecular function
Evidence codes: IEA electronic annotation; IGI genetic interaction; ISA sequence alignment; ISS sequence or structural similarity; NAS non-traceable author statement

Responds to a phosphorelay sensor to initiate a change in cell state or activity. The activity of the response regulator is regulated by transfer of a phosphate from a histidine residue in the sensor, to an aspartate residue in the response regulator. Many but not all response regulators act as transcriptional regulators to elicit a response.

Genes annotated directly (3):
- tcsB (putative sensor histidine kinase/response regulator TcsB/Sln1): enables, IGI with SGD:S000001409 PMID:12406718; IGI with UniProtKB:P39928 PMID:12406718; ISS PMID:12406718
- srrA: enables, IEA; ISA PMID:17630329
- tcsA: enables, NAS PMID:10905426; ISA PMID:10905426

Identifier: GO:0000156
Parent terms: is a molecular transducer activity
